# Abnormal peristalsis

Organism: Homo sapiens
Source: Human Phenotype Ontology gene annotations

An anomaly of the wave-like muscle contractions of the digestive tract.

Genes with this phenotype in their diseases (1):
- CLMP (CXADR like cell adhesion molecule): congenital short bowel syndrome, autosomal recessive (OMIM:615237)

Further genes annotated to more specific terms (26):
RAD21, BUD13, SAMD9, GLA, ACTB, COL4A6, AAAS, IVNS1ABP, MEIS2, MYH11, PHOX2B, STAT3, ACTA2, MRAP, GUCY1A1, TRAPPC11, NDC1, LMOD1, IARS2, GMPPA, MYLK, FLVCR1, MYO1H, MYL9, ACTG2,
COL4A5

Identifier: HP:0030914
Parent terms: is a Gastrointestinal dysmotility
Child terms with annotated genes: Hypoperistalsis (26)
